Organism: Homo sapiens
Source: ChEA3 tissue library, heart
Content: genes co-expressed with the factor in samples of this tissue

Co-expressed genes (300):
TMEM92, AGBL5, TMEM200B, IGDCC3, RPL41, HNRNPA0, CENPW, SLC19A1, DLX3, PCDHA12, RPL36A, HDAC2, PKIB, KHSRP, RPS14, RPL37, CASKIN1, SPINT2, SLC6A15, RPL31, RPS19, SNRPF, MED15P9, QPRT, EME1,
NKAIN4, EPSTI1, SUMO2, GLCCI1, SUPT3H, RPS27A, CMTM7, NOG, DPP10, RPL35A, RAD51, TSPAN6, CDCA4, GPR37, UNC93A, GID8, RPS23, ANP32B, TBCA, RPL36, AMN, DLX4, XKR6, DOC2A, CLUL1,
TRMT112, RPL38, PCDH8, SNRPD1, RPS28, CLDN10, RAD9A, PROSER2, BCL11B, MNX1, DENND1A, TMEM98, PITX1, ATP12A, FOXQ1, NECTIN4, RSPO2, BLOC1S4, SNRPB2, SYCE1L, RPL34, RPLP1, CLDN19, WNT16, RPS3,
CDH3, EPCAM, GSTA2, S100A14, SLC30A8, FOXF1, HNRNPF, CBARP, GPR87, CXCL14, ABT1, TXNDC17, RSPH9, ERP29, GATA3, ARG2, PRSS16, DLX5, ZNF428, LRRC75A, RPS2P7, RUMY4, CCT4, PABPC3, NPC2,
KCNH8, NSUN5, SRSF12, TPSG1, B3GNT4, RPL37A, POLR2E, GATC, GRIN3B, S100Z, RPL15, UBA52, P2RY11, CDKN1C, KCNK12, TMA16, USP27X, TFAP2A, PCDHA5, DRC12, NODAL, CORO2A, SHH, FOXP3, CAPN12,
HPGD, GJB1, MIS18A, JPT1, PRICKLE4, SELENOH, NSUN5P2, RPA3, DEGS2, HOXA13, PTRHD1, EGFL6, AC009245.3, SH2D7, TMEM97, RP11-312J18.5, FOXJ1, SAMD11, POU5F1B, RPL31P11, RPL10AP6, MARVELD2, KANK4, STK24, MTATP8P1,
NUFIP1, XAGE2, NACA4P, RP11-758I14.3, NUDT17, RNASEK-C17orf49, RPL14, HOXB5, DMRT1, APOC1P1, RP11-290O12.1, RPL22, TNFSF15, LIMD2, SET, ATP6V1C2, RP11-315D16.2, CIMIP2A, CCDC74BP1, RPL23AP57, MMACHC, RIMS2, HPCA, TTC22, FSCN3,
SOWAHA, METAP2, NUDT11, RPL27A, RPS21, KCNMB4, BRF2, SST, GULP1, LSM6, RP11-341N2.5, PFDN4, CALY, SKP2, DMRTA1, EIF3F, ELAVL2, CNTD1, ERN2, SVBP, GPR37L1, TOMM22, RPS2P55, NSA2, APOC1,
TVP23A, CTD-2192J16.22, COPG2, RPL23AP38, HMGB1P5, ARL4D, CATSPERH, MAGEL2, GPR83, C2orf15, CENPS-CORT, DDTL, GTF2IRD1P1, CFDP1, AARD, FGF23, GCC1, NAP1L1P3, DMRTA2, GS1-393G12.13, AP000568.2, RP11-356M20.2, CENATAC, NEUROD1, RP11-468E2.2,
CCDC152, EGFL8, TMEM51, CRH, HOXB8, EMX1, PLD4, SDR16C5, OTX2, NAALAD2, SHTN1, PDZD7, EIF5AL1, RPL23AP61, CABP7, B3GAT2, LSM8, SRP72, C1orf56, DLX6, CLEC1B, BEX5, CAMLG, FZD2, UBE2R2,
KCNH5, CST4, RPL12P13, RPS29, RPL23AP31, P2RX5-TAX1BP3, RPS15A, TRIM59, SNRPG, HUNK, NUDT5, RAE1, THG1L, RPS26, SRP14, CYRIB, CPN1, KMO, PRAC1, GS1-309P15.4, H3-3B, IGF2BP2, PSMC1P10, CLDN22, RUMY1,
HIC2, CWC27, AP4M1, PCDHA1, ENY2, MVK, ZBED2, SNX22, RPL17-C18orf32, RP1-292B18.1, PIN4, KLLN, BASP1, SLC25A13, RNF39, RPS6, DAQB-143M3.10, SERPINB9, CELF4, TSEN34, F11R, RP11-350G24.2, HMGN1P38, SEM1, H3-3A

Transcription factor: ARID3A (AT-rich interaction domain 3A)
